Organism: Candidozyma auris
Source: Gene Ontology annotations
Aspect: molecular function
Evidence codes: IEA electronic annotation

Genes annotated directly (2):
- CJI97_001718: enables, IEA
- CJI97_003906: enables, IEA

Further genes annotated to more specific terms (2):
B9J08_001804, B9J08_004745

GO term: nucleotide-sugar transmembrane transporter activity
Enables the transfer of a nucleotide-sugar from one side of a membrane to the other. A nucleotide-sugar is any nucleotide in which the distal phosphoric residue of a nucleoside 5'-diphosphate is in glycosidic linkage with a monosaccharide or monosaccharide derivative.
Identifier: GO:0005338
Parent terms: is a organophosphate ester transmembrane transporter activity; is a nucleobase-containing compound transmembrane transporter activity; is a carbohydrate derivative transmembrane transporter activity
Child terms with annotated genes: pyrimidine nucleotide-sugar transmembrane transporter activity (2)
